Organism: Homo sapiens
Source: Harmonizome dataset GO Biological Process Annotations 2025
Set type: biological process
Association: gene-biological process associations from curated gene annotations
Measurement: association by literature curation

Genes (24):
SLC19A1, LRRC8B, SLC35B3, LRRC8A, SLC25A23, SLC46A2, SLC25A17, LRRC8D, CALHM3, SLC25A41, PANX1, ABCC4, ABCC5, SHOC2, SLC25A42, LRRC8E, SLC25A24, SLC25A25, SLC35B2, SLC17A9, SLC25A4, CALHM1, ABCC6, LRRC8C

Set: purine ribonucleotide transport
The directed movement of a purine ribonucleotide, any compound consisting of a purine ribonucleoside (a purine organic base attached to a ribose sugar) esterified with (ortho)phosphate, into, out of or within a cell. (Gene Ontology, GO_0015868)
Link: http://amigo.geneontology.org/amigo/term/GO:0015868
